congenital myopathy 15
Homo sapiens, GenCC gene-disease validity submissions

Identifier: MONDO:0859335

Genes (1):
- TNNC2 (troponin C2, fast skeletal type): limited (autosomal dominant, Ambry Genetics); limited (unknown, Labcorp Genetics (formerly Invitae)) PMID:33755597; strong (autosomal dominant, PanelApp Australia) PMID:33755597
